Organism: Rattus norvegicus
Source: Alliance of Genome Resources disease annotations
Evidence codes: IEA electronic annotation

Associated genes (1):
- Fancl: implicated via orthology, IEA based on FANCL (Hsa)

Disease: Fanconi anemia complementation group L
A Fanconi anemia that has material basis in homozygous or compound heterozygous mutation in the PHF9 gene on chromosome 2p16.
Identifier: DOID:0111082
Synonyms: FANCL; FANCL-RELATED CONDITION
Parent terms: is a autosomal recessive disease; is a Fanconi anemia
